# glycolipid metabolic process

Organism: Caenorhabditis elegans
Source: Gene Ontology annotations
Aspect: biological process
Evidence codes: IMP mutant phenotype

The chemical reactions and pathways involving glycolipids, a class of 1,2-di-O-acylglycerols joined at oxygen 3 by a glycosidic linkage to a carbohydrate part (usually a mono-, di- or tri-saccharide). Some substances classified as bacterial glycolipids have the sugar group acylated by one or more fatty acids and the glycerol group may be absent.

Genes annotated directly (1):
- rfp-1 (E3 ubiquitin-protein ligase bre-1): involved in, IMP PMID:17482642

Further genes annotated to more specific terms (46):
- arv-1 (Protein ARV)
- bre-3 (Beta-1,4-mannosyltransferase bre-3)
- bre-4 (Beta-1,4-N-acetylgalactosaminyltransferase bre-4)
- bre-5 (Beta-1,3-galactosyltransferase bre-5;Hexosyltransferase)
- bus-24 (Post-GPI attachment to proteins factor 2-like)
- C14B9.3 (uncharacterized protein)
- C29E4.10 (Putative galactocerebrosidase)
- cgt-1 (Ceramide glucosyltransferase 1)
- cgt-2 (Ceramide glucosyltransferase 2)
- cgt-3 (Ceramide glucosyltransferase 3)
- F22F7.2 (Saccharopine dehydrogenase NADP binding domain-containing protein)
- F35C11.4 (uncharacterized protein)
- F36H9.5 (uncharacterized protein)
- F49E12.12 (uncharacterized protein)
- F49E8.8 (Phosphatidylinositol-glycan biosynthesis class F protein)
- gba-1 (Putative glucosylceramidase 1)
- gba-2 (Putative glucosylceramidase 2)
- gba-3 (Putative glucosylceramidase 3)
- gba-4 (Putative glucosylceramidase 4)
- hpo-13 (Non-lysosomal glucosylceramidase)
- ldp-1 (Lipid droplet localized protein)
- mlt-8 (uncharacterized protein)
- mppe-1 (Metallophosphoesterase 1 homolog)
- pgap-2 (Post-GPI attachment to proteins factor 2)
- pgap-3 (Post-GPI attachment to proteins factor 3)
- piga-1 (PIGA GPI anchor biosynthesis domain-containing protein)
- pigb-1 (Mannosyltransferase)
- pigc-1 (Phosphatidylinositol N-acetylglucosaminyltransferase subunit C)
- pigg-1 (GPI ethanolamine phosphate transferase 2;GPI ethanolamine phosphate transferase 2 C-terminal domain-containing protein)
- pigk-1 (Putative GPI-anchor transamidase)
- pigl-1 (N-acetylglucosaminylphosphatidylinositol deacetylase)
- pigm-1 (GPI alpha-1,4-mannosyltransferase I, catalytic subunit)
- pign-1 (GPI ethanolamine phosphate transferase 1)
- pigo-1 (GPI ethanolamine phosphate transferase 3)
- pigq-1 (PMT_2 domain-containing protein)
- pigs-1 (GPI transamidase component PIG-S)
- pigu-1 (GPI transamidase component GAB1)
- pigv-1 (GPI mannosyltransferase pigv-1)
- pigw-1 (Phosphatidylinositol-glycan biosynthesis class W protein)
- R08F11.1 (Glycosyl-hydrolase family 116 catalytic region domain-containing protein;Non-lysosomal glucosylceramidase)
- T23B12.5 (Post-GPI attachment to proteins factor 2)
- Y38F1A.8 (Serpentine Receptor, class T)
- Y48E1B.17 (PIG-P domain-containing protein)
- Y50D4B.2 (Saccharopine dehydrogenase-like C-terminal domain-containing protein;Sacchrp_dh_NADP domain-containing protein)
- ZK185.4 (Frag1/DRAM/Sfk1)
- ZK792.7 (Calcineurin-like phosphoesterase domain-containing protein;Inner membrane protein)

Identifier: GO:0006664
Synonyms: glycolipid metabolism
Parent terms: is a liposaccharide metabolic process
Child terms with annotated genes: GPI anchor metabolic process (29); glycosphingolipid metabolic process (14); glycolipid biosynthetic process (38); galactolipid metabolic process (1); glycolipid catabolic process (8)
